GO term: calcium ion binding
Species: Gallus gallus
Database: Gene Ontology annotations
Description: Binding to a calcium ion (Ca2+).
Identifier: GO:0005509
Parent terms: is a metal ion binding
Child terms with annotated genes: calcium ion binding involved in regulation of presynaptic cytosolic calcium ion concentration (1)
Aspect: molecular function
Evidence codes: IBA biological aspect of ancestor; IDA direct assay; IEA electronic annotation; IMP mutant phenotype; ISM sequence model; ISS sequence or structural similarity; TAS traceable author statement

Genes annotated directly (12):
- AGRN (agrin): enables, IDA PMID:17649979; IEA
- ATP2A1 (ATPase, Ca++ transporting, cardiac muscle, fast twitch 1): enables, ISS
- CALM2 (calmodulin 2): enables, IDA PMID:14635127; IDA PMID:19106096; IEA; IBA
- CHP1 (calcineurin like EF-hand protein 1): enables, IEA; IBA; ISS
- HPGDS (hematopoietic prostaglandin D synthase): enables, ISS
- NCS1 (neuronal calcium sensor 1): enables, TAS PMID:8903951; IEA; IBA
- OVAL (ovalbumin (SERPINB14)): enables, IDA PMID:1942038
- PCLO (piccolo presynaptic cytomatrix protein): enables, ISS
- S100A6 (S100 calcium binding protein A6): enables, IDA PMID:8925441; IEA; IBA
- SHH (sonic hedgehog): enables, IBA; IEA; ISS
- TPT1 (tumor protein, translationally-controlled 1): enables, ISS; IBA
- TUBB2B (tubulin beta 2B class IIb): enables, IMP PMID:10211825

Genes annotated directly: enables, IEA (415):
A0A1D5P8E9, A0A3Q2U1C9, A0A3Q2U6A4, A0A3Q3AXN8, A0A8V0X186, A0A8V0XCE6, A0A8V0XLS7, A0A8V0XZ16, A0A8V0Y2X4, A0A8V0Y343, A0A8V0Y376, A0A8V0Y3R5, A0A8V0Y4J3, A0A8V0Y4Q0, A0A8V0Y525, A0A8V0Y7C6, A0A8V0Y8G2, A0A8V0Y8Q6, A0A8V0Y912, A0A8V0Y963, A0A8V0Y969, A0A8V0Y9A2, A0A8V0Y9G2, A0A8V0Y9I1, A0A8V0Y9J7,
A0A8V0Y9Q6, A0A8V0Y9R8, A0A8V0Y9Z0, A0A8V0YA27, A0A8V0YA68, A0A8V0YBQ5, A0A8V0YBZ8, A0A8V0YC21, A0A8V0YCA3, A0A8V0YEJ4, A0A8V0YGJ0, A0A8V0YH40, A0A8V0YHQ9, A0A8V0YHX4, A0A8V0YMH8, A0A8V0YWU8, A0A8V0ZI40, A0A8V0ZT72, A0A8V0ZUU8, A0A8V1A453, A0A8V1AE21, A0A8V1AG73, A0A8V1AHK9, ACAN, ACTN1,
ACTN2, ACTN4, ADGRL3, ADGRL4, ADGRV1, ANXA10, ANXA11, ANXA13, ANXA2, ANXA4, ANXA5, ANXA6, ANXA7, ANXA8L1, AOC1, ASTN2, ATP2A2, BGLAP, BGLAPL, BGN, BRAF, C1R, C1S, CABP1, CABP2,
CABP4, CABP7, CACNA1B, CACNA1E, CADNL, CALB2, CALML4, CALN1, CALR3, CANT1, CAPN1, CAPN11, CAPN13, CAPN14, CAPN2, CAPN8, CAPN9, CAPNS2, CAPS2, CAPSL, CBL, CBLB, CCBE1, CCDC47, CD93,
CDH1, CDH10, CDH11, CDH12, CDH13, CDH15, CDH17, CDH18, CDH19, CDH20, CDH22, CDH3, CDH4, CDH5, CDH6, CDH7, CDH8, CDH9, CDHR1, CDHR2, CDHR5, CELSR2, CEMIP2, CETN2L, CETN3,
CGREF1, CIB2, CLEC3B, CLSTN1, CLSTN2, CLSTN3, COMP, CPNE1, CRB1, CRB2, CRELD1, CRELD2, CUBN, DAG1, DGKA, DGKB, DGKG, DLK1, DLK2, DLL1, DLL4, DNAH7, DNER, DOC2B, DST,
DUOX1, DYSF, EDEM1, EDEM2, EDEM3, EDIL3, EEF2K, EFCAB10, EFCAB11, EFCAB14, EFCAB2, EFCAB4B, EFCAB6, EFCAB7, EFCC1, EFEMP1, EFHB, EGF, EGFL6, EGFL7, EGFLAM, EHD3, EHD4, ENPP2, ENPP3,
EPDR1, EPS15, EPS15L1, F10, F2, F7, FAM20C, FAT1, FAT2, FAT3, FAT4, FBLN1, FBLN2, FBLN5, FBLN7, FBN1, FBN2, FBN3, FKBP10, FKBP14, FKBP7, FKBP9, FSTL4, FSTL5, GALNT3,
GAS6, GLCE, GNPTAB, GPD2, GSN, HABP2, HEG1, HMCN1, HSPG2, IDS, ITGB1, ITSN1, ITSN2, JAG1, JAG2, KCNIP1, LCP1, LETM1, LOC100859022, LOC101750972, LOC107049090, LOC107049692, LOC107049991, LOC107050560, LOC107050773,
LOC112533425, LOC121106708, LOC121106719, LOC121110182, LOC414835, LOC415414, LOC421195, LOC424300, LOC424748, LOC424998, LOC430496, LOC768760, LPCAT1, LPL, LRP1, LRP13, LRP1B, LRP2, LRP4, LRP8, LTBP1, LTBP2, MACF1, MAN1A1, MAN1A2,
MAN1B1, MAN1C1, MASP1, MASP2, MATN1, MATN2, MATN3, MATN4, MCFD2, MEGF6, MELK, MFGE8, MGP, MICU1, MMP13, MYL1, MYL10, MYL12A, MYL12B, MYL3, MYL4, MYL6, MYL9, NCAN, NECAB1,
NECAB3, NELL1, NELL2, NID1, NID2, NIN, NOTCH1, NOTCH2, NOX5, NPNT, NUCB2, OIT3, OSGIN1, P4HTM, PADI1, PADI2, PADI3, PAMR1, PCDH1, PCDH10, PCDH11X, PCDH12, PCDH15, PCDH17, PCDH18,
PCDH19, PCDH20, PCDH7, PCDH8, PCDH9, PCDHGC5, PDCD6, PEF1, PHF24, PITPNM1, PITPNM2, PITPNM3, PKD1L2, PKD2, PKD2L2, PKDREJ, PLA2G12A, PLA2G12B, PLA2G2A, PLA2G2E, PLCB1, PLCB2, PLCB4, PLCD1, PLCD3,
PLCD4, PLCG1, PLCG1L, PLCH1, PLCH2, PLS1, PLS3, PLSCR1, PPEF1, PPEF2, PPP2R3A, PPP2R3B, PPP2R3C, PPP3R1, PRF1, PROC, PROS1, PROZ, PRRG1, PRRG3, PRRG4, RAB11FIP3, RAB44, RASEF, RASGRP1,
RASGRP3, REPS1, REPS2, RET, RGNL, RHBDL3, RHOG2, RHOT2, RYR2, RYR3, S100A16, S100A7B, SCGN, SCUBE1, SCUBE2, SCUBE3, SLC25A12, SLC25A13, SLC25A24, SLC25A25, SLIT1, SLIT2, SLIT3, SMOC1, SMOC2,
SNCB, SNED1, SPOCK3, SPP1, SPTAN1, SRR, STAB1, STAB2, SULF2, SUSD1, SVEP1, SYT2, SYT4, TBC1D8B, TBC1D9, TBC1D9B, TENM2, TGM3, THBD, THBS1, THBS2, THBS4, TKT, TLL1, TLL2,
TNFAIP6, TNNC2, TPD52, TPO, TRPM2, TTYH3, UMODL1, UNC13A, USP6, VCAN, VLDLR, VWA2, VWCE, VWDE, ZZEF1

Genes annotated directly: enables, IEA; IBA (81):
- OC90 (otoconin 90)
- LOC121107581
- OCM1 (oncomodulin 1)
- SPOCK1 (SPARC/osteonectin, cwcv and kazal like domains proteoglycan 1)
- SDF4 (stromal cell derived factor 4)
- MYL2 (myosin, light chain 2, regulatory, cardiac, slow)
- A0A8V0XTP1
- DSG4 (desmoglein 4)
- LOC430443 (guanylyl cyclase-activating protein 1-like)
- NCALD (neurocalcin delta)
- EFHD1 (EF-hand domain family member D1)
- CIB3 (calcium and integrin binding family member 3)
- CDH23 (cadherin related 23)
- VSNL1 (visinin like 1)
- RCVRN (recoverin)
- PLA2G4A (phospholipase A2 group IVA)
- KCNIP4 (potassium voltage-gated channel interacting protein 4)
- HPCAL4 (hippocalcin like 4)
- PLA2G4EL6 (phospholipase A2 group IVE)
- P02611
- CALM1 (calmodulin 1)
- PLA2G10L (phospholipase A2 group X like)
- S100B (S100 calcium binding protein B)
- P80026
- LOC101751678 (trichohyalin-like)
- CASQ2 (calsequestrin 2)
- LOC423226 (cytosolic phospholipase A2 epsilon-like)
- PLA2G4F (phospholipase A2 group IVF)
- HPCA (hippocalcin)
- CANX (calnexin)
- OCM4 (oncomodulin 4)
- SPARCL1 (SPARC like 1)
- CALR (calreticulin)
- DCHS1 (dachsous cadherin-related 1)
- LOC121107687 (SPARC)
- S100F (S100 calcium binding protein F)
- CETN4 (centrin 4)
- KCNIP2 (potassium voltage-gated channel interacting protein 2)
- CRNN (cornulin)
- CIB1 (calcium and integrin binding family member 1)
- DSG2 (desmoglein 2)
- GUCA1C (guanylate cyclase activator 1C)
- S100Z (S100 calcium binding protein Z)
- LOC423229 (cytosolic phospholipase A2 epsilon-like)
- CETN2 (centrin 2)
- EFCAB1 (EF-hand calcium binding domain 1)
- MICU3 (mitochondrial calcium uptake family member 3)
- PLA2G5 (phospholipase A2 group V)
- CELSR3 (cadherin EGF LAG seven-pass G-type receptor 3)
- S100A4 (S100 calcium binding protein A4)
- SPOCK2 (SPARC/osteonectin, cwcv and kazal like domains proteoglycan 2)
- P02610
- LOC771560 (cytosolic phospholipase A2 epsilon-like)
- PKD2L1 (polycystin 2 like 1, transient receptor potential cation channel)
- PLA2G4EL2 (phospholipase A2 group IVE-like 2)
- PVALB (parvalbumin)
- HPCAL1 (hippocalcin like 1)
- S100A11 (S100 calcium binding protein A11)
- EFHD2 (EF-hand domain family member D2)
- LOC107050717 (calumenin-like)
- PLA2G4B (phospholipase A2 group IVB)
- MICU2 (mitochondrial calcium uptake 2)
- PLA2G10 (phospholipase A2 group X)
- MYLPF (myosin light chain, phosphorylatable, fast skeletal muscle)
- LOC771552 (cytosolic phospholipase A2 epsilon-like)
- AIF1L (allograft inflammatory factor 1 like)
- KCNIP3 (potassium voltage-gated channel interacting protein 3)
- RCN1 (reticulocalbin 1)
- SRI (sorcin)
- GUCA1B (guanylate cyclase activator 1B)
- DSC1 (desmocollin 1)
- LOC428870 (cytosolic phospholipase A2 epsilon-like)
- CALML3 (calmodulin like 3)
- A0A8V1A6N8
- S100A10A (S100 calcium binding protein A10A)
- S100A1 (S100 calcium binding protein A1)
- CLGN (calmegin)
- RCN2 (reticulocalbin 2)
- SPARC (secreted protein acidic and cysteine rich)
- OCM3 (oncomodulin 3)
- CDHR3 (cadherin related family member 3)

Genes annotated directly: enables, IEA; ISS (11):
- RGN (regucalcin)
- CDH2 (cadherin 2)
- COLEC11 (collectin subfamily member 11)
- CAPN3 (calpain 3)
- VIL1 (villin 1)
- TGM2 (transglutaminase 2)
- ALPL (alkaline phosphatase, biomineralization associated)
- F9 (coagulation factor IX)
- LOXL2 (lysyl oxidase like 2)
- ANXA1 (annexin A1)
- RHOT1 (ras homolog family member T1)

Genes annotated directly: enables, IBA; IEA (8):
IHH, MCTP1, STIM2, MCTP2, ITPR3, CASR, DHH, C2CD5

Genes annotated directly: enables, IBA (9):
ESYT1, ESYT3, FST, ITPR1, ITPR2, OTOF, S100A14, SNTN, STIM1

Genes annotated directly: enables, IEA; ISS; IBA (4):
TESC CALB1 GUCA1A TNNC1

Shown not to apply (1):
- Q9PRS8: enables, ISM PMID:15263013
